Otitis externa
Homo sapiens, Enrichr library PheWeb 2019

Set type: genes mapped to variants associated with a trait
Resource: http://pheweb.sph.umich.edu/

Genes (26):
LRRC20, IPO8, N4BP2, PDS5A, TGDS, ID4, SYNJ2, NR3C2, C10orf90, DCLK2, KLHL1, DTHD1, CDC42BPA, VAPA, ABCB5, TSBP1, MFF, ARAP2, AC138655.1, FAT4, ZCCHC2, CUL1, TP63, NTRK2, OGFRL1,
ACSF3
